GO term: glyoxalase III activity
Species: Candida tropicalis MYA-3404
Database: Gene Ontology annotations
Description: Catalysis of the reaction: methylglyoxal + H2O = D-lactate.
Identifier: GO:0019172
Synonyms: (R)-lactate hydro-lyase; D-lactate dehydratase
Parent terms: is a hydro-lyase activity
Aspect: molecular function
Evidence codes: IEA electronic annotation

Genes annotated directly (1):
- CTRG_02543 (protein SNO4): enables, IEA
